Organism: Homo sapiens
Source: miEAA, GO Annotations indirect mature

microRNAs (84):
- hsa-miR-6817-3p
- hsa-let-7a-3p
- hsa-miR-548ap-3p
- hsa-let-7b-3p
- hsa-miR-4264
- hsa-miR-3065-5p
- hsa-miR-1470
- hsa-miR-6749-3p
- hsa-miR-6792-3p
- hsa-miR-6754-5p
- hsa-miR-34c-5p
- hsa-miR-26a-1-3p
- hsa-miR-5692a
- hsa-miR-3679-3p
- hsa-miR-205-3p
- hsa-miR-1185-2-3p
- hsa-miR-4778-5p
- hsa-miR-6758-3p
- hsa-miR-6511a-3p
- hsa-miR-4743-3p
- hsa-miR-654-3p
- hsa-miR-374b-5p
- hsa-miR-567
- hsa-miR-211-3p
- hsa-miR-4270
- hsa-miR-4789-5p
- hsa-miR-6777-3p
- hsa-miR-98-3p
- hsa-miR-4768-5p
- hsa-miR-30e-3p
- hsa-miR-26a-2-3p
- hsa-miR-5584-5p
- hsa-miR-5580-3p
- hsa-miR-4797-3p
- hsa-let-7f-1-3p
- hsa-miR-6873-3p
- hsa-miR-6888-3p
- hsa-miR-297
- hsa-miR-4469
- hsa-miR-4639-3p
- hsa-miR-3529-3p
- hsa-miR-4691-5p
- hsa-miR-3120-5p
- hsa-miR-1266-5p
- hsa-miR-6792-5p
- hsa-miR-141-5p
- hsa-miR-136-3p
- hsa-miR-4441
- hsa-miR-6849-3p
- hsa-miR-126-5p
- hsa-miR-500a-5p
- hsa-miR-6833-3p
- hsa-miR-1236-3p
- hsa-miR-3924
- hsa-miR-190a-3p
- hsa-miR-548aa
- hsa-miR-30d-3p
- hsa-miR-1238-3p
- hsa-miR-222-5p
- hsa-miR-5011-5p
- hsa-miR-1185-1-3p
- hsa-miR-335-5p
- hsa-miR-26b-5p
- hsa-miR-4778-3p
- hsa-miR-6511b-3p
- hsa-miR-6731-3p
- hsa-miR-7110-3p
- hsa-miR-670-3p
- hsa-miR-4667-3p
- hsa-let-7f-2-3p
- hsa-miR-4503
- hsa-miR-4518
- hsa-miR-7159-3p
- hsa-miR-374a-5p
- hsa-miR-4528
- hsa-miR-6515-3p
- hsa-miR-4795-3p
- hsa-miR-627-3p
- hsa-miR-548t-3p
- hsa-miR-545-5p
- hsa-miR-6809-3p
- hsa-miR-30a-3p
- hsa-miR-136-5p
- hsa-miR-98-5p

microRNA set: regulation of postsynaptic membrane potential (GO:0060078)
